regulation of synaptic growth at neuromuscular junction (GO:0008582)
Drosophila melanogaster, FlyEnrichr library GO Biological Process GeneRIF

Set type: genes linked to the term through PubMed papers that mention both

Genes (21):
Esyt2, GluRIIA, GlyRS, hpo, Khc-73, Miro, myo, Neto, Nlg4, Notum, Nrx-1, Pak, Pink1, POSH, Rab8, Strip, Tak1, tkv, trc, WASp, wg
